KAT8 (lysine acetyltransferase 8) (part 1 of 4)
Homo sapiens, GTRD 20.06

Method: at least one ChIP-seq meta-cluster of the factor in the promoter, -1000 to +100 bp from the transcription start site

Bound genes (11873):
CEP44 ZNF781 CTCF STXBP5-AS1 ACTG1 ENSG00000278952 ANO6 PNKD NDUFA11 HGH1 BRPF1 AC025165.5 TRAPPC6A GCNT3 ENSG00000259319 ENSG00000261054 MRE11 AC015813.4 ING4 MCU SINHCAF COQ3 PAAF1 ITPKC AC103724.3
EIF4A2 MIR4519 TIMP3 GRPEL2 LNCTAM34A UBR7 FEM1A RAB14 LEMD1-DT AKAIN1 ZFP64 PFKFB2 MBNL1 AL163953.1 ENSG00000178882 ENOPH1 RUVBL1 MRPL9 FCGRT TLE6 AGBL3 LINC01089 TUBGCP5 IPPK DROSHA
SENP3 ENSG00000282827 LMAN2L LHX3 SRFBP1 ZNF416 SNRNP48 OPA1 SUMO1 ULK4 ZNF649 GPATCH3 ING2 ATP5F1E AC137590.2 ATP5MC2 RNVU1-26 THOC6 BRIX1 C21orf91 CDK2AP1 ZNF33B SPAG9 PPP2R5B ENSG00000170919
CXXC1 NOXA1 ENSG00000266501 SPAST DMAP1 AC008735.2 ZMIZ1 MYSM1 DEPP1 ZNFX1 MRPS31 FBXO24 ZFP91 IER3 PRH1-PRR4 EFHC1 SLC39A8 HIPK1-AS1 WNK4 ERCC3 E2F2 AARS2 ZNF692 PAFAH1B2 ENSG00000249240
IPO8 CMC2 STEAP2 GALNT10 CYLD ZBTB9 ALG13 RNU6-599P RHBDD2 ERCC6 CACUL1 PER1 HADHB AL392046.1 RAB11FIP3 AL353708.3 LRRC75B PON2 UBAP1 AGR2 RER1 SNX22 CLBA1 NBPF26 AKR1C4
ZNF543 TMEM263-DT CDC42EP4 SPPL2B SLC39A4 AC096920.1 BCDIN3D MCM6 GPALPP1 FN1 SPATA17 DRC4 HNRNPM SNRPD1 OSBP2 ZFYVE19 RPF2 GALE ENSG00000283219 RBP4 MAPKAP1 ARHGEF37 TMPRSS6 RPA2 NSRP1
MRPL15 RPL23AP82 WDR3 DBIL5P AC254633.1 FNIP2 ELOVL6 HEXA-AS1 Z93930.3 SLC5A9 QTRT1 IL17RD DMTF1 RPS13 CNTRL ENSG00000283580 NME1 AC016738.1 DPH5-DT NFYC CDK11A PCDH9 CHRD ENSG00000266575 APP
PGC PPM1N ENSG00000267261 P4HB ATF7IP ENSG00000279865 CIAO2B LOC124903629 PQBP1 DENND6A-DT NBPF11 C10orf88 MYADM EMC1-AS1 LINC02733 TOR1AIP1 ZNF782 SDK1 RALGPS2 TAF13 ARGLU1 EPM2A ATXN7L3B ZNF839 ENSG00000235010
ATM BMF YAP1 ZNF354B COMMD9 FUT5 FEZF1 MRPS23 ALS2 CPD ENSG00000223508 ITSN1 SELENOH CCDC66 CEP70 MATCAP2 SLC12A6 ADGRL1-AS1 AFG2A TWF2-DT CRELD1 TAB2 RNF122 TRNP1 COMMD4
DYNLT4 MOB1B PKN2 PITHD1 YIF1A PSD4 ADIPOR2 ENSG00000270332 WFDC3 SNX2 ENSG00000260057 HIPK3 MTBP AMD1 PGM2 MAP2K1 ENSG00000251151 RAB10 SPCS1 NCOA4 TRIM33 LIX1L-AS1 COQ8A SRA1 CUL4A
ENSG00000259349 SETMAR BNIP3 CHST12 DOP1B B4GALNT1 ABCB4 SIN3B CTBP1-DT MARCHF2 SLC25A10 SNX30 USP9X PLEKHG4 LENG8-AS1 AC104695.4 SRSF10 TSNAX-DT COMMD6P1 TDRD7 GPI ENSG00000256206 MST1 SEPTIN7P2 DLC1
RUVBL2 AP000894.4 ENSG00000260874 CNOT2 ZKSCAN7 ANKMY2 POLR2J4 SF3B5 FH TMEM105 TMEM35B TBC1D23 GOLPH3 DNAAF9 AC132872.1 IL32 ENSG00000273047 UROD BBIP1 KMT2C ENSG00000260173 GLT8D2 MIR6853 FZD4 GAD1
TMEM41A FOXK2 RABL2A MEA1 PRPSAP2 INO80E Z99774.1 RBM8A ZNF19 AL133346.1 GID4 MRPL21 LYRM2 XRCC4 CSMD3 ENSG00000258539 NKX6-3 ENSG00000228709 WDR82 MRPL36 CCDC134 NR3C1 DEDD2 ST3GAL6 ENSG00000214369
FBXL17 ENSG00000236514 ZNF579 MTR RABEPK AL033528.2 AL162595.2 GTF3C4 AC078852.2 SAE1 BCL7B PAQR9 STAG3L3 MAP4K3-DT PHACTR2 NCBP2-AS1 ENSG00000260669 COMMD6 GSX1 RBM14-RBM4 TRAPPC4 ZNF70 SERPINA5 OGFOD2 HERPUD2-AS1
MIF4GD-DT RBM4B NOP53 MTREX PIWIL2 POLR1E FPGS AC008608.2 LOC100131496 BRD10 ABHD10 TCIRG1 HPF1 ENSG00000255234 LTBR PIP4P2 AL139246.5 RAP2A PDPK1 SPAG5 FSD1 SMAD3 SPSB3 ATF7 ENSG00000279744
ASXL2 ENSG00000225806 DLL3 DNER IGFBP1 ODAD3 ATP5MC1 PLA2G4E-AS1 MAP3K14 MIA3 SYBU ENSG00000283619 IQCB1 ARCN1 ACTL6A SERPINB6 SUFU PXT1 ENSG00000216775 PARVB FAM120B GARNL3 AFG2B STX16 BCL2L1
SCAMP5 RASA1 PPM1J ALDH1B1 DISC1 CD59 ZNF322 SORT1 SPOP ATP6V1G1 RHEBL1 VPS11 MAPK6 TOB2 FBXL5 PCYOX1L AC105935.1 PALB2 ATP5PF CFAP410 JSRP1 ZNF267 FAM86B1 RAD54L HOMEZ
TP53 AMOTL2 XPO6 PRKAB2 MFSD6 AC134043.2 PTGES3 KLF3 TRIP10 CLK1 LAMP2 LRRC37A5P SLX4 BBS4 ENSG00000274322 ENSG00000111780 SYT17 HDGFL2 EIF2S2 SEC22C IGDCC3 SDC2 GANAB PDS5B EFL1
LOC389602 ENSG00000227482 USP21 ENSG00000248926 RMP24 C1GALT1C1 ZHX1 PXN-AS1 FAM135B GYG2 SLC35F2 LACC1 HYCC2 METTL6 CELSR1 KRT10 TRAPPC12 EME2 ENSG00000215878 PPP1R3C HMCES ATP7A AMN LOC105372705 ENSG00000259130
ENSG00000228265 ENSG00000267173 UBXN2B TSPAN19 ZNF511-PRAP1 TTC21A UXT N4BP2L1 ENSG00000263212 CD320 ENSG00000227671 ENSG00000278986 RORA-AS1 YBEY PSMA4 AJM1 RRP9 LOC105370532 GOLM2 AVL9 PSMB10 SPC25 IKZF5 APLP2 LZTFL1
IGLV1-36 REG4 EXOC3 VCPIP1 SP1 PDCD6IPP2 SRRM2 MMD TPK1 VIRMA ZNF232 IGSF8 CNPPD1 GLUD1P2 SAT2 CFAP126 ZNF573 SOX6 HDIP1 ENSG00000260148 SLC25A5 HYCC1 FLNA EMC3 ZNF564
AC022509.4 ORC1 LOC124903667 LGMN ENSG00000265257 SGSM3 UQCRC1 ENSG00000281010 OTUD7B IGF2BP2 PFKFB4 MYRFL FBXO7 STIM2 PHF3 EAF2 ING3 SLC35B4 AAMDC FTL TRIM35 IFI27L1 ENSG00000273734 CPAP STX2
HOXB5 EIF5A2 IDE ACTB DDX47 EIF3J CD63-AS1 NFIC MIR4672 SNX10 KANK2 ZNF7 MIR4492 NIPSNAP3B TMEM91 E2F4 GCN1 ENSG00000197670 TMEM258 AC008592.2 ZSCAN31 NRN1L FAM76A EMID1 MPDU1
PGBD4 MICU2 NFE2L1-DT SPCS3 ENSG00000158747 ENSG00000214439 MAPDA MAX STAT2 GORASP2 PDCD7 TNRC6A SLC17A5 EIF2AK1 SEC16A GOLGA7B-DT FSD1L DDX27 PIN1-DT GPT2 SLC13A5 PGAM1 MSL2 STYXL1 SHLD2
CCDC144NL ECHDC1 GH1 RPL26L1 MRFAP1L2 SERTAD2 MIR194-2HG CDK1 STK36 GABBR2 ANKRD13C-DT TTC23 LACTB BICDL1 IFT25 TZMP1 ATP5MF CAMTA1 ENSG00000254554 SYS1 AADAT DIP2B AL132857.1 UBE4A ABCD1
HERC3 C2orf76 WDR27 PLCXD1 ENSG00000233483 GGACT ENSG00000227790 AC016405.2 PGBD2 CARS2 LINC01829 NUDC POLE3 DNAAF10 AC016257.1 ZNF692-DT ADARB1 TBC1D22A BOP1 GMPPA TRPC1 XRRA1 C6orf89 PEX1 MARCHF6-DT
GGNBP2 CTBP1 EIF4G2 SLC39A11 PLOD1 GLTPD2 MCPH1-DT ENSG00000260729 TBC1D2 POLM ENSG00000264404 YPEL3-DT AIMP1 TRAPPC10 TRABD-AS1 LAS1L PLEKHA1 MIR4522 ATP13A4 FIBP PXK MLXIPL SRP54 DAXX MAGI1-IT1
NDEL1 RCC2-AS1 TM2D1 SLC25A36 ENSG00000264070 EXTL3 ENSG00000279613 HHATL SREBF1 DNAJC30 MIR1538 SLC9A6 VMA22 ENSG00000174840 LACTB2-AS1 TRAPPC5 CRK HAL PIDD1 CTPS1 COX7B ENSG00000238058 GLS2 AC020931.1 ZNF331
IL4I1 DNAAF3 CCZ1 TIMM22 CYP8B1 DNAJC25 ENPP1 PWP2 WDR35 ENSG00000260249 TSPAN1 RAB3C ENSG00000275198 LLGL2 RO60 AC004771.3 CCDC13-AS1 THOC5 TBL1XR1 MYD88 TARS2 DIP2C-AS1 CIAO3 BPHL MED6
FAM229B ZC3H6 LDAF1 GCFC2 ARHGAP11A AP001412.1 BBOX1 ENSG00000261832 ZNF519 CTSB ENSG00000272562 STXBP5 ETNK1 SMYD2 ZNF264 AC126696.1 CCNC TADA3 REXO4 ZNF438 LOC105372480 AC012366.1 MPRIP AGO2 ZC3H13
SCAND3-AS1 AC009509.2 RNF121 PUM2 HCCAT5 ENSG00000233975 RBM3 MLX PARP1 CCDC22 AL357140.2 EEA1 ENSG00000272772 SFI1 GTF2E1 TMBIM1 AC016773.1 TWNK USP3 ZNF746 TAF6 ZBTB17 ENSG00000145075 RNU2-63P AL031432.3
CYB561D2 PIGO-AS1 UBE2S AL355870.1 C22orf46P GTF2IP12 KDM1A BRAP TRGV7 TERF2 ITGA9-AS1 LONRF1 MAFF ENSG00000228816 MIR4479 EIF4G1 CBX7 MASTL UAP1 CLP1 ENSG00000246877 PHKG2 TTC1 CPN2 APOL2
RPTOR STAG3L5P ENSG00000272459 METTL2B FMC1 UBAP2L IGF1R ZNF865 SMPD1 CDK8 ABCF2 RUNDC3A SVIL AP000936.1 SLC13A3 FAM117A COLEC11 MPG TANK PPP1R9A RRP15 PIP5K1C COX5A ENSG00000269533 ENSG00000198948
MPZL2 DENND1C EHD2 PRLHR ENSG00000257767 GALNT2 MIR4716 AL358790.1 UBQLN1 TLDC2 IDH1 STAG1-DT NIN ZNF852 OXTR EID2B CLU WDR89 TMEM182 BBC3 ZEB1-AS1 HLA-F-AS1 AMN1 CFL1 ENSG00000237301
ENSG00000267228 ZNF747 ENSG00000267278 ZNF37BP CAD RNF166 PTPRS APOO ABHD11 CBX5 CPS1 LOC101927702 PTPRA MRPL42 DHRS13 ENSG00000232546 VTN ASPDH UBE2D3 ACKR2 NDUFS7 RAB5IF RPS8 SEPHS1 ENSG00000272916
MPND ENSG00000229947 DPH7 ANKS1A ZNF26 LTA4H TLR1 DNM1L DCUN1D1 AURKAIP1 ENSG00000215067 PLEKHO2 BCL10 CAP2 ABCC3 KRABD2 ATP6AP2 VSIG10 LINC02987 VIP APH1A ENSG00000141858 LATS1 WASHC4 ATOH8
TMEM263 ARHGAP26 ENSG00000275294 BCORL1 ESF1 WDR75 STX3 LIMK2 ENSG00000237753 NDUFC2 EPB41L5 YAP1-DT SHLD1 TM7SF2 MIR3124 TPD52L1 AC116036.2 ENSG00000130703 ATG16L2 ZNF17 MRPL32 FLVCR1 ELOA-AS1 HACL1 DNAJC9-AS1
ZNF397 DHX40 LOC284788 C9orf43 PPP1R1C NELFB ZCCHC9 CDNF ERGIC2 MASP1 AL157371.1 CCDC148 LINC02210 PCBP2 CCDC86P2 ENSG00000259709 PCNP NUTM2A-AS1 WDR90 WDR87 ENSG00000270562 AC133552.5 FLOT1 ARHGEF10L GTF2A1
PTPRN SNHG12 COG6 ANKRD55 TENT2 SCAT8 GDPD1 RHOBTB3 SDCBP2 BICD1 ZNHIT2 RPS10-NUDT3 CAPG LINC03051 CTU2 PTOV1-AS1 ITPR2 TAOK3 OSTC NDUFS2 ESR2 CACNB3 FBXW8 OGT VAC14
TMEM101 NPPB LINC01101 HOXC6 ENSG00000267280 SCARNA16 CASC11 RBIS RASSF3-AS1 MOSPD1 PAOX ANKRD27 LINC02593 MAPK8IP2 TNFRSF10D ENSG00000257921 CLPTM1L ID2 MAP4K1 RPL34 CBX1 THTPA REXO5 STK17B SPATS2L
SIX5 SLC4A11 POLR3B RN7SL688P MRPL49 CD68 VHL ARHGEF17-AS1 RNA5SP60 CLDN23 NDUFB1 AL033504.1 DCTN2 PRELID3A KPNA1 TTK TSNARE1 RN7SKP114 TCF7L2 MIR1224 C19orf73 HECTD4 CAPZB USP4 FKBP3
CYB561A3 ENSG00000251026 DIP2C RAB3GAP1 DSTN PPP1R12A-AS1 SLC39A10 MYPOP AL590787.1 ENSG00000258881 NDUFB4 GIT1 TRAPPC1 SH2B1 RNVU1-6 KRI1 ZNF829 COPS5 PACRG IP6K1 WBP1 GGA1 CXCL2 TTC13 ENSG00000276805
DHDDS PPM1B AL356441.1 MANF ZNF638 AC006449.6 ENSG00000272921 PDZK1IP1 MRPL37 SMIM30 PDE4D RNF139-DT ATF7IP2 SLC30A9 ASCC2 NSMCE3 ENSG00000251445 AL121970.1 ENSG00000256861 AC231533.1 CAT ERGIC3 PFDN5 NPHP1 FRAT1
SCRN3 CA2 SRCIN1 LDHA CCDC191 DLAT CPS1-IT1 CACNG2 NDOR1 DEMA1 U2AF2 MRPS17 STX18-AS1 WDR5B NDUFS3 FBXW5 NUDT3 SMO HNRNPAB AFMID TRIB3 PRPF40B LPIN2 TTI1 RBM6
NUP93-DT SMIM1 ZW10 CFAP20 ATP11A MTPAP SEC61G DPYSL2 NDUFS5 SRARP ENSG00000277142 AL118558.3 CSKMT IFRD2 TMEM181 NCKIPSD ZKSCAN1 AC093904.1 AOPEP SLC19A2 DENND10 ZNF383 LEMD3 TFPT IL7
IVNS1ABP DDX19B IFT122 GLRX5 APPBP2 ZNF112 PIP5K1B ASTE1 GPR6 HCG25 RNU2-17P METTL25 DHX16 TMEM161B FAM216A TNPO2 LOC124904769 PAICS RAMP1 CTNNB1 DHCR7-DT HCG20 ENSG00000223635 SMPD3 CGN
RESF1 NRP1 ACOT1 ZNF227 PPP1R14B ZNF844 AC005519.1 RARS2 SLC38A2 BPIFB2 UBC LETM1 RELL1 SEC11C ALG14 TOB1-AS1 ENSG00000203804 PFKFB3-AS1 POLR3C SLC25A48 BAG3 HOXA4 SQSTM1 OST4 FAM193B
ZNF417 TSR3 RPE CCNP AMBRA1 GLTC1 PCSK4 AC015819.2 FAF1 KAT5 MDM2 ANKRD13A HSPB1 EWSR1 TRIM37 NOSIP ADAP2 ZCCHC10 CD8A SCNN1A HSPG2 PNO1 RNF207 RPL32 ATRN
PSMD11 LINC01012 VPS8 UBP1 ETAA1 RTN4 ARHGAP45 SLC38A9 C6orf52 DDX11L10 SBF2-AS1 SCAMP4 ATP6V1D CD163L1 PUS7L MDM4 IKBKB BIRC2 GSK3A AL160291.1 AC017083.1 ENSG00000273297 PHF20 LINC01852 ENSG00000232412
DZIP3 AL392172.1 RPS10 PHF12 NFATC2IP STAU2-AS1 AL031848.2 GOLGA5 COQ10B ARHGEF16 RBM12 TMEM94 RAVER2 FRRS1 FBXO32 GNPDA1 CD55 ZNF688 PIGZ CRBN ENSG00000273049 IDH3A SH2D4A NXPE3 RXYLT1
U47924.2 ENSG00000229539 LSM8 TCP1 NCSTN FAM199X RPL12 MRAS GNAI3 SDC4 ZNF219 LSM7 ICAM3 SLC37A3 WDR47 LINC01159 HSPB6 CDIP1 AGA ATP23 PPP2CA ENSG00000248503 NOL11 LMBRD2 NISCH
NOAZFP IKZF4 SCFD2 NIPSNAP2 NAA15 AC092068.1 CLDND1 ENSG00000268400 TMEM220 IGHMBP2 NSMCE2 SEMA4C EXOC4 SIRT3 NPAT SUDS3 ZNF324 APTR RHOC FBXO25 ODC1 TXNDC9 ANTKMT AC242426.2 GATAD2B
NMB AC245014.1 ARL5A TMEM114 SCGN AC005332.4 RNA5SP19 HSPE1-MOB4 SLC16A13 AC092117.1 S100PBP DNAI4 ZMIZ2 RBBP4 LINC02068 MIR5588 ZNF443 ZNF276 WDR36 ZNF484 NVL ABCA4 NEURL2 CKS2 TMED8
RELL2 ZNF195 NANP AP3S1 ATP5MF-PTCD1 MAHAC ENSG00000230201 PAPSS1 TAOK2 ATXN7L3-AS1 DIAPH1 LMAN2 ALG12 APOOL NMD3 LOC105371083 SPPL2A ZMYM4 TAF1D GLYR1 RN7SL3 MZF1 PROS1 NHERF2 BYSL
ZNF639 DCAF12 CTTN NUTF2 ADCK5 GLO1 TCOF1 EPC1-AS1 PDGFD MRPS22 AL160408.2 SUCLG2 MBD4 PAK1IP1 IL18R1 RNF138 MROH8 TUBGCP2 U2SURP ANO10 VPS35L FASTKD1 CEMP1 RPS15 THOC3
ZNF517 HIGD1A YIPF5 CA5BP1 ENSG00000234350 PTEN RIOK1 SIX4 UQCC5 AC008438.2 C4orf33 SLC60A2 ZNF431 POLR1C CCDC15 ENSG00000120341 NUDT16 METTL1 FLII ENSG00000176654 SLC27A2 KLHL5 DLST ENSG00000237021 CES3
TRIM50 RPL10P15 LNPK DSG2 RFC1 SP140L CCNG2 EPHX2 SLC34A1 SNHG29 STAU1 NEO1 HERC5 ENSG00000273137 RPL13A MFSD8 SMIM15 CHKB-DT ENSG00000261071 RFC2 DRC7 TAP2 LRBA DCAF16 SUGT1-DT
NOL7 LRRC49 TMT1B GLE1 DGCR6L LINC02851 ZNF507 SEC61G-DT UTP15 TTC7A SRSF8 ABCB10 MRTFA SLC66A3 ENSG00000231856 ERICH6-AS1 CYBC1 MGST2 ODR4 TPRN FBF1 ZNF83 RECQL4 APTX RNU6-678P
LINC00662 TUBG2 ZFP14 HCN3 PLGRKT DNAJC3-DT ENSG00000280303 ADSL ZNF76 ARMC12 ENSG00000267110 AC064836.3 ENSG00000180071 ATP8B2 SLC39A9 TLE1-DT BPIFB1 OTULIN-DT LAMTOR5-AS1 SMG1P1 SIPA1L1 SMN2 AKAP1-DT ETV3 PRR15
OVCA2 MCM3AP PLG NPEPPS PEDS1 NOA1 LYPLA2 RAB24 SLC2A8 KCNIP3 ITGB1-DT SNRPA1 TSNAX-DISC1 SAR1A AP001880.2 CDK5R1 ENSG00000224157 UBE2D1 MIR762HG MYCBP RBAK-RBAKDN ENSG00000258728 HIST1H3B TCTA CCDC146
CLPP LDLRAP1 SPATA7 SNHG20 CEP295 RACGAP1 EEF1G TIPE1 SDF4 ENSG00000269476 ZNF441 BECN1 CLIP1 SORBS1 ZNF841 ANKRD34C-AS1 AC233280.1 SRGAP3 ERF USP53 COMMD8 ECPAS SNURF FGD4 COG4
MEX3D ACSL6 DHRS7 CHRNA4 MOGAT2 LYST NUP62 LYPLAL1 ENSG00000242797 ANO3 TIGD6 CAMK2B ABCA5 PNN COA1 ENSG00000272888 ZNF263 SLC46A1 ZNF337-AS1 USP48 ECH1 YDJC KPNA2 PKIG ENSG00000273154
DUS3L KIAA1958 CLOCK FRAT2 PC ERRFI1 ENSG00000206828 ENSG00000280129 ANPEP UBE2G1 ENSG00000280530 CETN3 NDUFC1 DOCK7-DT ESRP2 KGD4 AC008572.1 EDF1 ENSG00000262633 GPER1 FAM3C BARD1 PIN4 FOXA1 SNORD46
FAAP100 HCG27 MRPL46 AGK MCM8-AS1 COPB2-DT CAPZA1 RAB6A ENSG00000258924 LSG1 ZZEF1 UPP2 EPS15L1 CASP9 CENPP DEF6 PSMD9 LINC00869 SEPSECS TBC1D4 TPP1 ENSG00000248092 ENSG00000181741 UBR2 DDX55
ENSG00000226242 AP001267.2 NAPB TRPM7 UQCR10 ENSG00000272259 EBPL RNF34 TMEM18 PGAM5 DPH5 ENSG00000236352 GRINA PGM2L1 SNHG1 ZNF580 HFM1 PSMD6 EXD3 ST8SIA1 GABARAPL1 GMFB RNF38 ACSL3 SKIC8
FNTB NUDT17 GALK2 PIGG FBXO44 BOLA1 ASGR1 AQR POFUT3 MCM4 DNAJB2 FIGN COX15 TUBGCP4 TAOK1 SLC35F5 EMC7 ENSG00000196951 RHBG LINC01270 LINC00620 SPRED1 TMEM116 ENSG00000249572 TMEM14A
AC136618.1 SEPTIN8 ICAM5 MCRS1 CEP57L1 TIMM44 ENSG00000269110 CSRNP2 ZSCAN21 HIKESHI LOC124904795 EDC3 MOSPD2 RANGAP1 ENSG00000257512 ZFYVE16 AL512604.3 RAP2C TGIF1 ENSG00000225513 ZNF107 NDUFV1 ENSG00000228624 BTRC PTPN12
IL1R1 ZNF524 ITGAV ZNF419 NCKAP5L KLHL22 ENSG00000261575 MAN2C1 ENSG00000225173 IK IFT56 ENSG00000237854 PTBP1 ENSG00000279799 MRPS12 EDEM2 ZNF143-AS1 BCDIN3D-AS1 DAGLB DCAF15 HS6ST1 RLIM ENSG00000224786 ENSG00000250264 ENSG00000270673
SPATA20 SMARCE1 GHITM SPAG4 RPS29 ITPRID2 TRIM38 AC078802.1 ISG20 TIPRL ST6GAL1 SNORA78 DEGS1 PCK1 AC091045.1 MED17 MRM2 NUP50-DT REV3L TAF6L EXOSC6 RAB8A ATL2 AC021594.2 ZFP90
EPHB3 HAPLN1 GLI4 CRY1 DHODH ENSG00000267036 MED18 POLG NDUFB5 DNAJC5 HARS2 GLCE ENSG00000166848 TTLL9 CCDC121 LIN28B-AS1 C16orf95 TMEM120A B4GALT2 MMP19 RILPL1 ZNF136 SCAMP1 HPR CALML4
TMEM170A MBTPS2 CPSF2 SNORD49A ENSG00000270344 ADCY6 RCCD1 USHBP1 LOC100507053 FAABTP ENDOU CHST14 CCPG1 TIMM10B ENSG00000280028 SEC14L1 ENSG00000247199 RPS20 ENSG00000273004 FUT8 PRR14 POFUT2 AC117394.2 TRA2A TOMM22
ARMH3 ENSG00000215221 GOLGA8A USP30 HHEX STT3A ISCA2 ENSG00000244513 SLC19A3 SP7 DPH1 MYO15B SLC71A2 PSME3IP1 THAP7-AS1 STXBP4 SPOCK2 ETNK1-DT LOC400622 ADCY7 ENSG00000236307 ENSG00000261645 ZNF382 TMBIM6 TMCO4
NOMO2 ENSG00000259080 DAGLA CPED1 RRBP1 ZSCAN25 PCTP KMT2D FAM86B2-DT RNF145 BOLA3-DT AL353771.1 INVS MED8 FN3KRP CHURC1 ZSCAN29 ANO8 DR1 EIPR1 BRIP1 ABCB9 LINC02525 BLVRA PITX3
ENSG00000261067 ATF7-NPFF NR1D1 FIZ1 ENSG00000272980 ENSG00000274259 RUMY1 ENSG00000254363 CUL4B ENSG00000272645 FNBP4 BAG5 PARP9 WIPF2 PSMG2 IPO4 ETHE1 CBLL1 NUP107 AL928921.1 PSMB7 GVQW3 TNFSF13 RESP18 RPL36A-HNRNPH2
WDR93 KIF23-AS1 RNASEK FAM24B RIOK2 CASP2 LINC00957 TSACC JPX ENSG00000259054 TMA7 TMEM9B SLF2 SVIP SNRPD2 ASH1L ENSG00000223473 SNX29 TARDBP KCTD5 REPS1 ADPRS NEMF UPF2 PELP1
POTEF FAM133B SPTAN1 HSD17B1-AS1 YARS1 GTPBP4 CFLAR-AS1 LRRC58 AL023881.1 GTSE1-DT PMPCB ENSG00000215464 ZDHHC16 TOM1L1 ENSG00000255292 AGL SAP30BP ENSG00000225880 RNASE11 ENSG00000223503 UQCRH CACNB1 STARD3 ZDHHC11 MIR3189
NECAP1 MLF1 SRC TFRC TNFAIP8 ITGB3 WSB1 MAGEC1 ENSG00000237436 LOC100652967 LARGE1-AS1 CNIH4 TSPAN31 ERICH6 THUMPD3 TIGD1 TRAPPC9 WDHD1 YOD1 SYT7 SLC12A1 PYURF FAM3B SPON2 TFB1M
PAXBP1-AS1 MTHFS ZNF551 KICS2 FBXL9P ITFG1 ZCCHC7 CDC23 TNFRSF10C WARS2 SNHG5 UPF3B TGFB1 SMC4 PITPNM1 ZSWIM1 RHBDF1 TCTN2 RNASEH1-DT THG1L DDB2 NOL10 LMLN HIPK1 RBM38
FAM161B MELTF ATP13A3 YJU2 SYP METTL3 MAP1S FKBP14 POC1B-GALNT4 APOA2 PHYKPL MRPL4 MPPE1 CREB1 TTR G2E3 RPS4Y1 NSL1 ALDH7A1 PPP3CB MAB21L3 ZNF513 ZNF587B ZNF121 YJU2B
COTL1 ENSG00000257355 AC134312.6 WDR83 SEC63 ZNF461 RPRD1B BAK1 ERMN SUPT6H ARID2 DEK RPL6 AP000347.2 SNRPN POLB SNX24 GAS2L3 ANGEL1 FAHD2A CCDC124 RAB2B LOC105372988 GNB1 TRNAU1AP
SKIC3 ZNF583 DMAC2L ENSG00000226819 EZH2 LTAP1 TRDMT1 APOL6 FAM91A1 ZNF367 LINC01128 AL732314.6 HSPA1A CATIP TRMT1L ZNRF1 ZNF778 BPNT1 ENSG00000264443 AGXT METTL14-DT MOB3A RPS19BP1 TOMM34 GRM2
ARLN AKAP19 CPEB2-DT TBC1D8B KLC1 DNAAF19 EPG5 ZFX-AS1 DNAJA1 KIF2A OSGEP MYO18A COPG2 THAP8 TEAD3 ZNF225-AS1 DARS1-AS1 ENSG00000281126 AL390294.1 PEX10 GNB2 ARFGAP3 MBNL2 ENSG00000258941 C1orf50
TMEM234 DLGAP4 RBM15B SDHD MYO19 HNRNPA1 SCG5 ABI1 ICE1 RNY3 RCC2 GATA4 INO80D CSRNP1 ME2 TNRC6C-AS1 ENSG00000151327 ANGEL2 MIR4757 CIZ1 FA2H ENSG00000273171 PLA2G15 ATN1 FANCD2
ANXA2 PHB1 AGPS-DT MIR429 ACOT8 SMARCD1 ZNF384 ENSG00000267239 TNFAIP2 SMIM19 VPS13D C12orf76 PMS1 RPL37A-DT ZNF836 HOMER1 PWWP2B EPC1 FUS IFI6 RPLP2 SPRY2 SETDB1 PHPT1 ZNF684
BRWD1 BTBD7 RBL2 USP43 HOXC10 COA5 PPP1R1B NEMP1 BNIP3L GAMT CDIPT TAF7 YRDC AC073896.4 RPL3 DIMT1 RNF216 ZFR2 RBAK ZNF557 RNF130 ATPAF2 RRAGA IFT80 AC005779.2
MCFD2 MAP2K5 RNF213-AS1 LIN52 P3H2 COQ8B BTF3L4 HBZP1 ENSG00000255968 SAT1 MTERF3 SPESP1 LNC-LBCS DLX2-DT ENSG00000245910 ATF2 KLHL42 ENSG00000124224 NCOR1 TAX1BP1-AS1 CDYL-AS1 RPS26 SRD5A3-AS1 PEX13 ARL6IP5
ACOX2 RNU6-952P CPSF4 WDR74 RPN1 RABAC1 MIR548H2 SNORD25 IFNAR1 BTBD19 NUCLEOLIN ECI1 THAP11 HOXC9 CHEK1 ENSG00000279663 RNF26 C1orf122 GTF2B H2AC7 H1-4 PCOLCE VPS13B-DT AC110769.2 SH3BP5L
VLDLR-AS1 SNORC CHFR VPS33A CDC73 HSD17B12 ZSWIM8 DDX3P2 GTPBP8 GPR158 NAGK ETFA TOP1 AHSA2P RNVU1-15 THRAP3 AC104662.2 ENSG00000260927 RPP21 CFAP298 NOL12 AL139384.2 WDR24 NCOA7 MAVS
FOXL1 GALNT1 LDLR ZNF142 DSP-AS1 MARS2 PSMD1 ENSG00000229273 KLHL27 FAM149B1 CCNJ ENSG00000235354 USP39 RNU7-1 ATP9B EIF5 FOXO4 UBAC2 ENSG00000276678 LETM2 NDRG4 RBM27 RBM26-AS1 ABRAXAS2 STK32C
RINT1 STAT3 LENG1 FKBP15 HMGN1 PNCK RANBP6 NT5C3A WASHC3 SNIP1 TMEM107 MIR7973-2 LINC00870 EOLA2-DT SRSF11 USP19 ENSG00000279283 TOX4 LINC00240 KSR1 MRPL18 SLC4A5 NEK11 SNRNP35 HYOU1
TTBK2 CKAP2L DPY19L1 ERP29 ADD1 RBM34 C12orf57 NGLY1 GMPR2 TNFSF4 RPS19 LPP MRPL1 RPL22P19 FOXO3 PRUNE1 AC007780.1 NEK5 PPM1H EFCAB11 ZBTB38 MED10 TLNRD1 RDH10-AS1 CLN3
MAGOH ARL16 SF3A3 CTDP1-DT RNVU1-27 TMEM102 RPL8 B4GALT4 RPL23AP7 NINJ1 ENSG00000253477 PPM1L FAM222B PDS5A C11orf24 ENSG00000260338 PRKD3-DT GSKIP ACTR3 NET1 TMPO-AS1 WDR35-DT MOSPD3 COX6A1 ENSG00000214900
PIGS VMAC TRNT1 UBE2W C15orf40 PPHLN1 SDAD1P1 ZNF224 ENSG00000262583 DDHD1 ZMPSTE24 C1D PRKAG1 ITGB3BP ENSG00000105793 RNPC3 ARL2-SNX15 PDLIM7 PPP1R35 HOXA5 OXSM ZBTB33 ATXN2L BMP4 TMC7
MEGF8 ENSG00000237945 SACM1L SLC38A12 ZNF268 MIR3928 PFAS PRRT3-AS1 ENSG00000248740 PPP4R1 WIPI2 SMLR1 ENSG00000267385 MRPL20-AS1 ENSG00000246250 ALG11 ENSG00000279114 TMEM42 ZNF721 TIMM50 RNF220 TAFAZZIN HEXB RNF8 CUX1
SNX17 PRR3 EXOSC2 MIR5708 LINC02985 SYVN1 FMO5 SLC33A2 SLC37A2 CCDC127 SAXO3 RHOBTB2-AS1 KLC2 MTHFD1L AP001432.1 VWA8-AS1 RPL21P43 MPZL1 FNBP1L PUF60 RGS12 NDUFA2 FILIP1L ZNF394 GCAT
C11orf52 ENSG00000233058 SNX12 BCL2L2-PABPN1 IQCK NDRG3 NAGLU UBXN8 ANKRD28 ITPKA GRIA2 AC009309.1 ENSG00000280187 ENSG00000150526 ZNF34 CWF19L1 SEL1L SSBP2 LNPEP PMM1 ANKAR SEC14L5 DCLRE1C ATG10 RAD9B
MSMO1 DAB1 INTS5 PRDM10 STK4-DT VDAC1 SLC5A3 ANAPC4 ENSG00000268744 KLHL18 TTPAL MTUS1 AC007731.3 LYRM9 COPS7A PGAP3 MTHFD1 EMBP1 BANP ENSG00000181135 BHLHE40 UBE2G2 VAMP2 ZBTB26 FAM174A
LOC158434 MTERF4 NOM1 ATAD3C CCDC92 RBM39 AC098934.4 LOC124905134 LIN7B ENSG00000234816 PLEKHB1 NAPA PLCG1-AS1 NSA2 GPRC5C RNF139 TEX2 LIPT2 AC134772.1 ENDOV ZC3H8 ENSG00000267144 DNA2 PTER ENSG00000204860
RFWD3 RB1CC1 MACF1 H2BC7 CEP85 AL138831.2 MIDN NPRL2 PDE2A-AS1 FBXO22 RANBP9 SLC31A2 MOCOS DECR2 RNF24 RPL27 LRP10 C4orf36 ENSG00000268870 RAB11FIP2 RAD23B PKD1P6 MRPS24 SEC31A ILF2
KCNT1 VPS33B TOR2A ENSG00000159239 CCDC32 MAPK8 TACR1-AS1 ANKRD10 TMEM209 AL590714.1 ENSG00000229582 ANAPC15 ENSG00000216331 SART1 CDK7 TSTD3 INO80B-WBP1 ZNF236-DT GAPVD1 TBCC HIC1 XRCC3 SKP2 ZNF772 EEIG1
NUCKS1 HUWE1 PLEKHH3 TMEM245 MIDEAS-AS1 NPC2 MINPP1 KDELR1 MPI RNU4-2 DLG4 NGDN ECHDC2 BMERB1 EDEM1 ALG2 FAM86KP GUCD1 PEBP1 CYP51A1 HAPSTR1 FAM13B RIC1 CYP3A43 RABGGTA
ENSG00000256591 LOC124906194 AEN CCT5 BMS1P4 ANP32B TRPV2 GDI2 AGT ENSG00000283635 PRDX2 BCAR1 YBX1 SKAP2 MIR759 ZBTB45 AC015912.3 GSTO2 TMEM14B-DT AC092171.4 SDHAP1 H4C12 CYP20A1 DAZAP2 ZNF491
CANT1 MISO1 COPG1 PRKY CEP112 ADGRA3 DCUN1D2 IFT70B HEMK2 EIF3G CSNK1A1P1 RPS17 DUS1L ZNF335 MYCBP2 LINC01484 DDX19A-DT LMNA SLCO4A1 SENP1 PIH1D2 FASN ZFAT PNPLA8 ABCB8
TATDN1 ITPA AC025283.2 GIPC2 CENPH ENSG00000262801 OLFM2 Y_RNA FAM162A H6PD DDX10 SLC48A1 CCNA2 ENSG00000260093 ENSG00000247324 COX7A2 HLA-A WSB2 PDK4 MIR5707 ZNF514 ADCY6-DT LRP1 CEP43 PEDS1-UBE2V1
ACTR3B ENSG00000256966 TGDS PPIL6 PRELID1 WDR12 LRRC41 TMEM242 RCHY1 AP4M1 NACC1 TPD52L2 RSF1 CCDC30 SPRTN OSBPL9 ENSG00000233038 ABCC2 NSUN5 HISLA ATP6V1B2 MPDU1-AS1 DDOST OPRL1 LOC101928053
H1-9P ZNF607 EEF1AKMT2 GATD1-DT EDRF1 IFIH1 ASB1 PMS2 NOTCH2NLA NUP88 CTU1 PAFAH1B1 PREX1 SAP30L-AS1 ARHGAP25 MIR549A TEAD4 SCAND3 NSUN6 TCEA2 CREM RTCB GTF2H1 TRAPPC2L AIMP2
AP000692.2 LMO4 HERC4 DPY19L3 RNF170 ZBTB11-AS1 RPL37 SLC44A3 SLC35A1 ARMC1 PARN GPX3 SASS6 PRELID2 NEDD4 LCLAT1 PLD1 APOC3 EEF2KMT TRIM25 PKLR ZFP1 NDE1 ID2-AS1 YPEL1
CDR2 AP001178.1 DDX23 BX284668.6 LSAMP PGBD5 ELL FAM13A ZNF232-AS1 DHRS4-AS1 KPNA6 RAB3IL1 ZNF350 AP1AR SARS1 LRIG3 PHF8 EIF3K ANXA4 CD99 LRIG3-DT RPL32P22 MVB12B ZNF48 ENSG00000230641
LINC01140 PRC1 MOGS RBM47 TRADD SLC34A3 AIDA NECTIN2 SRRM5 COPS3 INTS8 MCTS1 SLC35A5 JUP AKAP10 MDK ZNF440 EPC2 AC013546.1 RBM4 ABCB7 NBDY RIPK4 OPRM1 ZYG11B
AC244453.2 PPM1A CDCA8 ENSG00000272172 UBOX5 OCRL SNX14 SACK1D SLC38A6 ENSG00000279491 NUDT22 PPIE RABIF AGPS FUNDC1 SAMD15 GNL3 CDRT15P3 ENSG00000261431 GTF2F1 C4BPB HADH ZNF146 CFAP263 ENSG00000267191
NSMF TMEM179B TUBGCP6 EMILIN2 ZNF878 RPUSD3 MILIP ASPSCR1 GOLGA4 C22orf23 TGOLN2 RHOA PDCL3 SOCS7 ABHD5 FAM171A2 PKHD1L1 RUFY1 EIF3E DRAM1 ITGB8 KHDC4 LRP4-AS1 FBXO2 NEAT1
AC098850.2 NAA16 SNTG1 VOPP1 BUD31 BX323046.1 ENSG00000258457 ZNF319 ZNF675 MPHOSPH6 POM121C NFX1 ADRM1 SLCO4C1 MKNK1 OTUD3 FNDC3B NLRP1 TTC27 MCC THAP5 PA2G4 IMP4 SMARCC1 KPNA5
HSD17B6 NFE2L1 ATP11B FAM47E-STBD1 LOC105274304 AC126763.1 ENSG00000249673 CENPB BMAL1 ENSG00000227036 LINC01600 CAMSAP3 TRIR YWHAE DOK4 ZNF696 MBOAT1 NFRKB RPL29 SLC22A11 TUBB4B AP005329.3 AL034428.1 DLX6 KCNQ1OT1
RPH3AL ENSG00000260475 ARFIP1 VAT1 ENSG00000277755 ENSG00000255507 TGIF2 GPR137C ENSG00000280194 KYAT1 UBA1 CDC42 LINC02331 EMC4 GPR137 WDR53 YTHDC2 UIMC1 SERINC4 FLOT2 SGO1 PPME1 TMCC2 MIR4309 LIN7C
LZTS2 AC026401.2 KLHL7 CPEB4 H4C3 ENSG00000272822 CFAP58-DT CDK2 ZNF16 SLC60A2-DT LOC105373888 TTC41P SUPT3H GLYCTK BRD3 DUSP9 ENSG00000205682 GATAD1 MAK16 POP5 RNF7 GGA2 EXOC3L4 ZNF180 EXTL1
MIR4515 ENSG00000267827 RRP1B EP400 SUCLA2 USP47 UGT2B10 ATG7 SLC5A2 GPX1 PHLDA3 FABP5P3 FHL1P1 ALDOA NCOA3 TBC1D19 CDC20-DT SERF2 BAIAP3 ENSG00000258674 ENSG00000260714 ACSL5 CSNK1A1 FGFR4 ERICH1
TRMT13 P2RY2 PTCD1 F2RL1 TAX1BP1 TYW1 VPS29 AD000671.3 ZNF480 PRR7 C1R AL451137.2 NUB1 ZNF783 DPCD UNC119B CRAT CD274 COPRS U91324.1 NDUFA7 SERPINB1 ZNF155 ENSG00000283590 NAMPT
RNA5SP477 RPGR WASF2 ENSG00000276116 AC092431.1 THEM4 EIF2B1 QRICH1 ANO9 SNAPC2 KIF12 SEMA3D PGLS RTBDN-AS1 MAP4 APOBEC3B SEC61A2 TUBA1C STC2 DHRS1 DSCC1 TMEM106B ZFP69 RAD52 ENSG00000273270
CIP2A FPGT-TNNI3K ZDHHC12 RFNG PGGT1B PLRG1 NEK1 ENSG00000268133 CIDECP1 RPL22 HARBI1 ZNRF2 EID2 SS18L2 AZI2 ENSG00000268858 SPATA2L RPL23AP21 ENSG00000260430 DCLRE1A SMIM29 ARID1B ENSG00000259984 PITPNA-AS1 WDFY3-AS2
LINC03146 RIT1 ENSG00000258655 SOX2-OT SOWAHC HAUS5 ZNF430 GCC2 LINC01549 BIRC5 ENSG00000262099 ASF1B CHST10 PPP1R15A YTHDF1 WASHC2A MB21D2 NOC4L SFT2D1 SSUH2 HIST1H3C LRRC14 AC009570.1 ERG28 EFHD1
